maintenance of synapse structure
Homo sapiens, Harmonizome dataset GO Biological Process Annotations 2023

Link: http://amigo.geneontology.org/amigo/term/GO_0099558
Set type: biological process
Association: gene-biological process associations from curated gene annotations
Measurement: association by literature curation

Genes (11):
APPL1, CBLN1, CBLN2, CBLN3, CHCHD10, DCTN1, ERC1, ERC2, NLGN1, RAB3A, SDF4
